PPIAL4A (Homo sapiens): relations recorded in curated interaction databases

PPIAL4A interacts with DLST (IntAct/BioGRID) [PMID 29128334]; DUSP9 (BioGRID) [PMID 27432908]; HEXIM1 (BioGRID) [PMID 29845934]; JUN (IntAct) [PMID 25609649]; KIF23 (BioGRID) [PMID 31586073]; NUDCD2 (BioGRID) [PMID 22939629]; PPIAL4G (IntAct) [PMID 28514442]; SDHA (IntAct/BioGRID) [PMID 29128334]; SOAT1 (IntAct/BioGRID) [PMID 29128334]; SOD1 (IntAct/BioGRID) [PMID 29128334]; SOX2 (BioGRID) [PMID 34732716].